Organism: Homo sapiens
Source: Rat Genome Database disease ontology annotations
Evidence codes: IAGP association of genotype and phenotype

Genes annotated directly (1):
- CACNA1I (calcium voltage-gated channel subunit alpha1 I): IAGP from ClinVar; IAGP from OMIM; IAGP from ClinVar PMID:25741868; 1 more

Disease: Neurodevelopmental Disorder with Speech Impairment and with or without Seizures
A phenotypically heterogeneous neurologic disorder whose severity appears to depend on the functional effect of the CACNA1I mutation.
Identifier: DOID:9001736
Synonyms: CACNA1I-RELATED CONDITION; NEDSIS
Parent terms: is a Neurodevelopmental Disorders; is a Language Development Disorders
